microRNA set: Highly expressed in Stromal cell pancreas
Species: Mus musculus
Database: miEAA, Cellular miRNAome Highly expressed mature

microRNAs (14):
- mmu-let-7c-5p
- mmu-let-7f-5p
- mmu-miR-100-5p
- mmu-miR-125b-5p
- mmu-miR-127-3p
- mmu-miR-143-3p
- mmu-miR-199a-3p
- mmu-miR-21a-5p
- mmu-miR-22-3p
- mmu-miR-222-3p
- mmu-miR-26a-5p
- mmu-miR-27a-3p
- mmu-miR-29a-3p
- mmu-miR-92a-3p
